Organism: Homo sapiens
Source: miEAA, NPInter mature

microRNAs (24):
- hsa-miR-103a-2-5p
- hsa-miR-107
- hsa-miR-1324
- hsa-miR-144-3p
- hsa-miR-15a-3p
- hsa-miR-15b-3p
- hsa-miR-16-1-3p
- hsa-miR-1910-5p
- hsa-miR-195-3p
- hsa-miR-214-3p
- hsa-miR-25-3p
- hsa-miR-30c-1-3p
- hsa-miR-30c-2-3p
- hsa-miR-3166
- hsa-miR-346
- hsa-miR-367-3p
- hsa-miR-424-3p
- hsa-miR-4279
- hsa-miR-497-3p
- hsa-miR-582-3p
- hsa-miR-6838-5p
- hsa-miR-892b
- hsa-miR-92a-1-5p
- hsa-miR-92b-3p

microRNA set: KCNC4
